# ribosomal large subunit biogenesis (GO:0042273)

Organism: Mus musculus
Source: miEAA, GO Annotations indirect mature

microRNAs (50):
mmu-miR-10a-5p, mmu-miR-10b-5p, mmu-miR-1194, mmu-miR-1195, mmu-miR-124-3p, mmu-miR-129-5p, mmu-miR-139-5p, mmu-miR-150-5p, mmu-miR-15a-5p, mmu-miR-1912-3p, mmu-miR-1930-5p, mmu-miR-201-5p, mmu-miR-290a-5p, mmu-miR-292a-5p, mmu-miR-298-5p, mmu-miR-3064-3p, mmu-miR-3065-5p, mmu-miR-3082-5p, mmu-miR-3089-5p, mmu-miR-3097-3p, mmu-miR-329-3p, mmu-miR-339-5p, mmu-miR-3471, mmu-miR-3473d, mmu-miR-34b-5p,
mmu-miR-362-3p, mmu-miR-362-5p, mmu-miR-363-5p, mmu-miR-466f-3p, mmu-miR-466i-3p, mmu-miR-466q, mmu-miR-467f, mmu-miR-509-5p, mmu-miR-5101, mmu-miR-5127, mmu-miR-5135, mmu-miR-541-5p, mmu-miR-544-5p, mmu-miR-665-3p, mmu-miR-669c-3p, mmu-miR-669e-3p, mmu-miR-674-5p, mmu-miR-7013-3p, mmu-miR-702-3p, mmu-miR-706, mmu-miR-7078-3p, mmu-miR-709, mmu-miR-717, mmu-miR-804, mmu-miR-9-5p
